# ZNF175 (zinc finger protein 175)

Organism: Homo sapiens
Source: ChEA3 tissue library, fibroblast
Content: genes co-expressed with the factor in samples of this tissue

Co-expressed genes (300):
OR2F2 RP11-313E19.1 MTND3P2 RP11-644F5.17 CYCSP30 RP11-804M7.2 MLLT10P2 CH17-140K24.5 C5orf47 AF146191.6 RP11-464I4.1 ARL2BPP1 HIGD2B ZDHHC20P1 BSNDP2 RPL32P1 U82695.9 KIAA1328 RP11-710E1.1 RP4-590F24.1 FAM241A BLOC1S6 RP1-263J7.2 ARF1P3 NEDD4
RP11-90E9.1 ADAMTSL3 MIPOL1 RP11-556O9.4 TGIF2P1 UBR1 CFLAR MORC4 SULT1B1 SFT2D2 SPATA25 TMEM45A ANKRD50 CYCSP4 KPNA5 NOPCHAP1 FRK FSIP2 CYSLTR1 UBA52P7 RP11-535I24.2 TBC1D8B CHD2 REL MED17
TANC2 CCDC125 CBX1P1 TMEM182 RP11-430A19.2 TMEM212 FTO EIF1P5 WDPCP NF1 CFAP54 EPC1 HAPSTR1 RP11-673D15.7 EXOC8 ORC4 TRA2B MTCO3P9 RP11-397P13.6 PARP15 KLF7 RP11-1280N14.3 ATP9B YOD1 AAK1
EXOSC3P2 DOCK10 RP11-1365D11.1 RPL23AP70 TMPPE FER1L6 ASTN2 CTC-232P5.4 INTU AL136097.1 SMG1 CDC42EP3P1 ADAMTS6 FAM228B CLN5 EPB41L4A HMGN2P35 ASB3 PURB ADGRF4 CCL3P1 NFAT5 GPHA2 NFKBIZ SMAD2
WDFY2 UTP25 OPHN1 NAIP SLC2A3P4 TFAP2A MBD5 AC004813.1 EYS SPDYE16 MED13 KCNB1 MTCYBP3 RPAP2 RP11-635N19.2 FRYL FEZ2 TAOK1 RP11-102D18.1 ZXDB PDE12 NUFIP2 ZNF264 CCDC85A PLEKHM3
VMP1 PEX12P1 DYRK2 ZSCAN30 SRGAP2 DNM1P51 KYNU NBPF10 RP11-153M7.3 DPY19L2P2 TIGD1 PARGP1 ODF2L NRIP1 AC092570.1 ZKSCAN8 PCDHA4 ANKLE2 HNRNPA1P49 TIPARP UBE2Q2P10 FANCB RP11-278C7.2 MSL2 ZBTB38
MARK2P8 ABL2 PEAK1 DCAF16 TRIM52 SRRM5 AFF4 ORC6 C15orf40 NAV3 AGO3 RP11-613H2.1 AL023806.1 MEGF11 PDE4B NBPF9 RSRC2 CH17-472G23.4 SMURF2 SLC25A39P1 ZNF12 MLLT10P1 ETF1P2 UNC80 SMG1P1
ENTPD7 CPEB4 NAV1 ATP10B MED13L AK3P5 C4orf36 CYP3A5 ACOT11 ASH1L SPATA31G1 HEATR5B PACRGL HERC4 METTL21A MYCBP2 PCDHGA5 RBBP4P2 CEP170 BNIP3P8 GCSAM CEP95 RP5-966M1.5 RPL5P18 KMT2A
MKLN1 RP11-192H23.4 RP11-193I22.2 OR7E100P CH17-223I5.7 NSD3 PCNX1 SPANXD MTND4P11 RP11-445J14.1 PTTG1P1 ANKRD28 DST RALGAPB ZNF780A FAM204CP BOD1L1 NDUFB1P1 HELB ZNF207 TBX3 MT-ND5 HLA-DQA1 RSL24D1P9 AC073333.1
EID3 CPEB3 PPP1R15B ZNF217 CDK6 VTI1BP3 HECW2 ZNF814 L2HGDH RPL23AP86 CDC42P4 ZNF280D ZNF746 SLC10A1 GLIPR1L2 PGM5P2 BRD2 ANKRD17 ANGPTL7 ZNF451 KLRD1 ZNF543 MAML2 POLK HERC2P9
AKAP17BP FRMD6 RICTOR SAMD11P1 HELZ TUBB3P2 SOD2P1 RP11-437B10.1 HERC2P5 SOD2 AMDHD1 ZNF292 GPATCH2L VCPIP1 DNMBP B4GALNT2 GOSR1 LRIG2 RASEF EXOC6B TLE4 SEPTIN4 STK4 RASAL2 HIVEP2
HERC2P8 MTCO1P29 GVQW1 RPS6P16 SLC25A2 RPL31P33 PDLIM5 KRT18P7 AC018442.1 MPHOSPH9 CNKSR3 KLHDC10 GPR135 PABPC4L RP11-63K6.4 ERCC6 ZNF654 ZC3H11D TCF4 LCOR RP1-169I5.4 TRIM17 ARHGAP5 MYLK3 BBS5
